# Methylmalonyl pathway

Organism: Rattus norvegicus
Source: PANTHER Pathway, Enrichment Map gene sets
Note: members projected from human orthologs

Genes (2):
Mcee, Pccb

Identifier: P02755
